Disease: cranioectodermal dysplasia
Species: Danio rerio
Database: Alliance of Genome Resources disease annotations
Description: A syndrome that is characterized by characterized by sagittal craniosynostosis and facial, ectodermal, and skeletal anomalies.
Identifier: DOID:0050577
Synonyms: Levin syndrome; Sensenbrenner syndrome
Parent terms: is a autosomal recessive disease; is a ectodermal dysplasia; is a craniosynostosis
Child terms with annotated genes: cranioectodermal dysplasia 1 (1); cranioectodermal dysplasia 2 (1); cranioectodermal dysplasia 4 (1)
Evidence codes: IEA electronic annotation

Associated genes (1):
- ift140 (intraflagellar transport 140 homolog (Chlamydomonas)): implicated via orthology, IEA based on IFT140 (Hsa)

Further genes annotated to more specific terms (3):
- ift122 (intraflagellar transport 122 homolog (Chlamydomonas))
- wdr19 (WD repeat domain 19)
- wdr35 (WD repeat domain 35)
